# Progressive conductive hearing impairment

Organism: Homo sapiens
Source: Human Phenotype Ontology gene annotations

A progressive type of conductive deafness.

Genes with this phenotype in their diseases (3):
- BPTF (bromodomain PHD finger transcription factor): 17q24.2 microdeletion syndrome (ORPHA:529962, frequent)
- NOG (noggin): multiple synostoses syndrome 1 (OMIM:186500)
- PSMD12 (proteasome 26S subunit, non-ATPase 12): 17q24.2 microdeletion syndrome (ORPHA:529962, frequent)

Identifier: HP:0008607
Synonyms: Progressive conductive deafness
Parent terms: is a Conductive hearing impairment
